meiotic sister chromatid cohesion
Dictyostelium discoideum, Gene Ontology annotations

The cell cycle process in which sister chromatids of a replicated chromosome are joined along the entire length of the chromosome during meiosis.

Identifier: GO:0051177
Parent terms: is a sister chromatid cohesion
Child terms with annotated genes: meiotic sister chromatid cohesion, centromeric (2)
Aspect: biological process
Evidence codes: IBA biological aspect of ancestor

Genes annotated directly (1):
- psrA (protein phosphatase 2A regulatory subunit): involved in, IBA

Further genes annotated to more specific terms (2):
pppA bub1
